GO term: 7SK snRNP
Species: Drosophila melanogaster
Database: Gene Ontology annotations
Description: A ribonucleoprotein complex that contains the 7SK snRNA. The 7SK snRNP plays a central role in RNA polymerase II elongation control by regulating the availability of active P-TEFb.
Identifier: GO:0120259
Synonyms: snRNP 7SK
Parent terms: is a small nuclear ribonucleoprotein complex
Aspect: cellular component
Evidence codes: IDA direct assay; NAS non-traceable author statement

Genes annotated directly (4):
- bin3 (bicoid-interacting protein 3): part of, NAS PMID:22379134
- snRNA:7SKa (small nuclear RNA 7SK a): part of, IDA PMID:22379134
- Hexim (Hexamethylene bisacetamide inducible): part of, IDA PMID:22379134; NAS PMID:22379134
- Larp7 (La related protein 7): part of, IDA PMID:22379134; NAS PMID:22379134
